MKK4
Homo sapiens, Harmonizome dataset Kinase Library Tyrosine Kinome Atlas

Set type: kinase
Association: substrate-kinase associations from high-thorughput and low-thoroughput phosphoproteomics data
Measurement: protein expression by mass spectrometry

Genes (100):
MPLKIP WASHC2C WASHC2A BAG4 POLR1C PRNP HPGD WRNIP1 EIF4EBP1 RNF2 STRIP1 CAPN1 HNRNPA2B1 CTNND2 RBM6 BRD2 DPF2 LCP2 PPIA ARG1 KIF26A CHD3 NFATC4 PI4K2A PTPN23
RECQL5 LST1 PYGL PHF14 LATS2 TAGLN3 NAXD PSMB4 EPC2 SF3A3 PKN1 OTUD7B FOXM1 TRERF1 SLC7A6OS RNASEH2A RIC1 RPL3 NIBAN2 DBNDD1 MYO1G GPATCH11 HNRNPA3 WDR48 SUGP1
CDK5RAP2 FCHSD2 SLC4A1 SHE DISP3 ANKRD27 CENPF DMD CSRP1 SOX5 CHN1 PGRMC2 TAF15 ATP5F1A CKMT1B RAC1 GYG1 LLGL2 CDC42EP4 FBXO5 ETV3 PLPP2 KIF1B NR4A1 LGALS1
RFFL SNCA NEIL1 ANKHD1-EIF4EBP3 PIH1D1 UNG WASF2 SH3GL1 DYNC1LI2 S100A10 POLR1A AADAC CSNK1A1L USP13 CSNK1A1 MTCL1 AMPD2 SHB GLRB ABLIM3 NFE2L2 EIF4B PRIM2 POLR2A RBM8A
